# brain ischemia; inflammation; stroke

Organism: Homo sapiens
Source: Harmonizome dataset GAD Gene-Disease Associations
Set type: disease
Association: gene-disease associations curated from genetic association studies
Measurement: genetic association by data aggregation from genome-wide association and other genetic association studies

disease cluster belonging to disease group cardiovascular (Genetic Association Database)

Genes (33):
- IL9 (interleukin 9)
- ICAM1 (intercellular adhesion molecule 1)
- ADRB2 (adrenoceptor beta 2)
- IL10 (interleukin 10)
- C3 (complement C3)
- IL1A (interleukin 1 alpha)
- TGFB1 (transforming growth factor beta 1)
- CCR3 (C-C motif chemokine receptor 3)
- IL6 (interleukin 6)
- C5 (complement C5)
- IL4R (interleukin 4 receptor)
- MS4A2 (membrane spanning 4-domains A2)
- IL1B (interleukin 1 beta)
- IL5RA (interleukin 5 receptor subunit alpha)
- TCF7 (transcription factor 7)
- CTLA4 (cytotoxic T-lymphocyte associated protein 4)
- VDR (vitamin D receptor)
- TNF (tumor necrosis factor)
- NOS3 (nitric oxide synthase 3)
- CXCL12 (C-X-C motif chemokine ligand 12)
- CSF2 (colony stimulating factor 2)
- LTC4S (leukotriene C4 synthase)
- SELE (selectin E)
- SCGB1A1 (secretoglobin family 1A member 1)
- SELP (selectin P)
- CD14 (CD14 molecule)
- CCL11 (C-C motif chemokine ligand 11)
- IL4 (interleukin 4)
- CCR5 (C-C motif chemokine receptor 5)
- VCAM1 (vascular cell adhesion molecule 1)
- CCR2 (C-C motif chemokine receptor 2)
- NOS2 (nitric oxide synthase 2)
- LTA (lymphotoxin alpha)
